spermatogenic failure 44
Mus musculus, Alliance of Genome Resources disease annotations

A spermatogenic failure characterized by high prevalence of acephalic sperm and reduced progressive motility of sperm that has material basis in homozygous or compound heterozygous mutation in the CEP112 gene on chromosome 17q24.1.

Identifier: DOID:0112109
Synonyms: SPGF44
Parent terms: is a autosomal recessive disease; is a spermatogenic failure
Evidence codes: IEA electronic annotation

Associated genes (1):
- Cep112 (centrosomal protein 112): implicated via orthology, IEA based on CEP112 (Hsa)
